# delayed onset of protein degradation during meiosis

Organism: Schizosaccharomyces pombe
Source: PomBase single-locus phenotype annotations

A cellular process phenotype which protein degradation begins later than normal during one or both meiotic nuclear divisions.

Genes whose perturbation gives this phenotype (2):
- dma1 (mitotic spindle checkpoint ubiquitin ligase Dma1): dma1delta (deletion, Western blot assay) PMID:24838944
- sgo1 (shugoshin Sgo1): sgo1-L185A (other, Not assayed or wild type, microscopy) PMID:41786187

Further genes annotated to more specific terms (1):
- ubr11 (ubiquitin-protein ligase E3 Ubr11)

Identifier: FYPO:0006531
Synonyms: delayed onset of protein breakdown during meiosis; delayed onset of protein catabolic process during meiosis; delayed onset of protein catabolism during meiosis; delayed onset of protein degradation during meiotic nuclear division; delayed protein degradation during meiosis
Parent terms: is a abnormal protein degradation
Child terms with annotated genes: delayed onset of protein degradation via N-end rule pathway during meiosis (1)
